regulation of cell adhesion involved in heart morphogenesis (GO:0061344)
Rattus norvegicus, miEAA, GO Annotations indirect mature

microRNAs (1):
- rno-miR-124-3p
